# negative regulation of platelet-derived growth factor receptor-beta signaling pathway

Organism: Canis lupus familiaris
Source: Gene Ontology annotations
Aspect: biological process
Evidence codes: IEA electronic annotation

Any process that stops, prevents or reduces the frequency, rate or extent of platelet-derived growth factor receptor-beta signaling pathway.

Genes annotated directly (1):
- MYOCD (myocardin): involved in, IEA

Identifier: GO:2000587
Synonyms: negative regulation of betaPDGF receptor signaling pathway; negative regulation of PDGF receptor-beta signaling pathway; negative regulation of PDGFR-beta signaling pathway; negative regulation of platelet-derived growth factor receptor-beta signalling pathway
Parent terms: is a negative regulation of platelet-derived growth factor receptor signaling pathway; is a regulation of platelet-derived growth factor receptor-beta signaling pathway
Regulates: negatively regulates platelet-derived growth factor receptor-beta signaling pathway
